Organism: Caenorhabditis elegans
Source: WormBase phenotype annotations

Genes whose perturbation gives this phenotype (261):
- let-524: (allele) WBPaper00002829
- C03H5.10: (RNAi) WBPaper00034755
- cdgs-1: (RNAi) WBPaper00026635
- rsp-2 (putative splicing factor, arginine/serine-rich 2): (RNAi) WBPaper00005023
- exos-8: (RNAi) WBPaper00025054
- B0412.7: (RNAi) WBPaper00034755
- ZK1127.5: (RNAi) WBPaper00025054
- lin-38: (allele) WB:WBVar00249765
- rpac-40: (RNAi) WBPaper00025054
- let-764: (allele) WB:WBVar00242289
- rnf-121: (allele) WBPaper00040713
- let-276: (allele) WBPaper00001019
- apm-1: (RNAi) WBPaper00025054
- puf-12: (RNAi) WBPaper00025054
- tsct-1: (allele) WBPaper00046459
- rps-19: (RNAi) WBPaper00034755
- wts-1: (allele) WBPaper00034726
- ceh-6: (RNAi) WBPaper00025054
- rrp-1: (RNAi) WBPaper00025054
- mtm-1: (allele) WBPaper00035284
- lim-7: (allele) WBPaper00002829
- tag-307: (RNAi) WBPaper00025054
- F13H8.2: (RNAi) WBPaper00025054
- ddx-15: (RNAi) WBPaper00025054
- rpb-3: (RNAi) WBPaper00044530
- unc-103: (RNAi) WBPaper00025054
- let-284: (allele) WBPaper00001019
- prp-40: (RNAi) WBPaper00025054
- knl-2 (Kinetochore null protein 2): (allele) WBPaper00002829
- C16C10.8: (RNAi) WBPaper00025054
- T06A10.2: (RNAi) WBPaper00025054
- tin-44: (allele) WBPaper00002829
- 21ur-15445: (allele) WBPaper00066605
- lrp-1: (allele) WBPaper00057232
- ndab-2: (RNAi) WBPaper00025054
- sox-2: (RNAi) WBPaper00025054
- rps-15 (Small ribosomal subunit protein uS19): (RNAi) WBPaper00034755
- vps-45: (allele) WBPaper00066605
- rps-12: (RNAi) WBPaper00034755
- lpd-2: (RNAi) WBPaper00005707
- rol-3: (allele) WBPaper00001474
- nars-1: (allele) WBPaper00002829
- nol-10 (NUC153 domain-containing protein): (RNAi) WBPaper00025054
- penr-1: (RNAi) WBPaper00025054
- let-363: (RNAi) WBPaper00006252
- let-398: (allele) WBPaper00002829
- F30A10.9: (RNAi) WBPaper00025054
- rps-17: (RNAi) WBPaper00034755
- Y92C3B.5: (allele) WBPaper00035439
- snap-29: (allele) WBPaper00038394; (RNAi) WBPaper00038394
- T01G5.8: (RNAi) WBPaper00025054
- nol-16: (RNAi) WBPaper00025054
- tnc-2: (RNAi) WBPaper00025054
- pab-1 (Polyadenylate-binding protein): (RNAi) WBPaper00034755
- unc-70: (RNAi) WBPaper00025054
- let-86: (allele) WBPaper00002829
- let-376: (allele) WBPaper00002829
- D2030.3: (RNAi) WBPaper00025054
- let-659: (allele) WB:WBVar00241954
- riok-1: (allele) WBPaper00046459; (RNAi) WBPaper00046459
- F55F8.2: (RNAi) WBPaper00025054
- rpl-14: (RNAi) WBPaper00034672
- rpoa-1 (DNA-directed RNA polymerase I subunit RPA1;DNA-directed RNA polymerase subunit): (RNAi) WBPaper00025054
- tnt-4: (RNAi) WBPaper00025054
- cir-1 (CBF1-interacting co-repressor CIR N-terminal domain-containing protein): (allele) WB:WBVar00250583
- F54E7.10: (RNAi) WBPaper00034755
- gfm-1: (RNAi) WBPaper00025054
- odd-2: (RNAi) WBPaper00025054; (RNAi) WBPaper00006353
- ampd-1: (RNAi) WBPaper00025054
- sor-1: (allele) WBPaper00027128
- rps-3A (Small ribosomal subunit protein eS1): (RNAi) WBPaper00034755
- let-393: (allele) WBPaper00002829
- F09E5.11: (RNAi) WBPaper00025054
- F28D1.13: (RNAi) WBPaper00034755
- aha-1 (Aryl hydrocarbon receptor nuclear translocator homolog): (allele) WBPaper00042557
- sftb-1: (allele) WBPaper00058725
- sre-23: (RNAi) WBPaper00025054
- C46G7.1: (RNAi) WBPaper00025054
- hsp-1: (RNAi) WBPaper00034672; (RNAi) WBPaper00034755
- ncbp-1: (allele) WBPaper00002829
- rpl-35: (RNAi) WBPaper00025054
- rps-10: (RNAi) WBPaper00034755
- W09C5.1: (RNAi) WBPaper00025054
- nog-1: (RNAi) WBPaper00025054
- rrsr-1: (RNAi) WBPaper00025054
- let-657: (allele) WB:WBVar00241989
- rpb-7 (DNA-directed RNA polymerase II subunit RPB7): (RNAi) WBPaper00044530
- rpl-21: (RNAi) WBPaper00034755
- let-274: (allele) WBPaper00001019
- vab-23: (allele) WBPaper00035263
- let-539: (allele) WBPaper00002829
- sbp-1: (RNAi) WBPaper00005707
- rps-9: (RNAi) WBPaper00034755
- mrps-31: (RNAi) WBPaper00025054
- let-542: (allele) WBPaper00002829
- crn-5: (RNAi) WBPaper00025054
- ceh-20: (allele) WBPaper00028766
- nuo-2: (allele) WBPaper00002829
- let-381: (allele) WBPaper00002829
- dbr-1 (Lariat debranching enzyme): (allele) WBPaper00002829
- C36B1.14: (RNAi) WBPaper00044530
- rps-27: (RNAi) WBPaper00034755
- let-522: (allele) WBPaper00002829
- let-75: (allele) WBPaper00002829
- ccdc-55 (Nuclear speckle splicing regulatory protein 1 homolog): (allele) WBPaper00040713
- pst-1: (allele) WBPaper00035477
- nol-6: (RNAi) WBPaper00025054
- H06I04.9: (RNAi) WBPaper00034755
- nol-14: (RNAi) WBPaper00025054
- rps-21: (RNAi) WBPaper00034755
- rha-2: (RNAi) WBPaper00025054
- C18A3.3: (RNAi) WBPaper00025054
- enpl-1 (Endoplasmin homolog): (RNAi) WBPaper00025054
- T06E6.1: (RNAi) WBPaper00025054
- F44G4.1: (RNAi) WBPaper00025054
- mboa-6: (RNAi) WBPaper00032174
- rpl-8: (RNAi) WBPaper00025054
- F53F4.11: (RNAi) WBPaper00025054
- ceh-43: (RNAi) WBPaper00004947
- F23H11.5: (RNAi) WBPaper00025054
- ndx-4: (RNAi) WBPaper00025054
- teg-4: (allele) WBPaper00002829
- F54D1.6: (RNAi) WBPaper00025054
- K04G7.1: (RNAi) WBPaper00025054
- ant-1.1: (RNAi) WBPaper00026635
- T01C3.11: (RNAi) WBPaper00034755
- eya-1: (RNAi) WBPaper00026796
- ceh-22: (allele) WB:WBVar00249476
- C28A5.t2: (RNAi) WBPaper00004947
- Y23H5B.5: (RNAi) WBPaper00025054
- xbp-1: (RNAi) WBPaper00026830
- ifa-1: (RNAi) WBPaper00025054
- hsp-90: (RNAi) WBPaper00034672
- rps-16: (RNAi) WBPaper00034755
- rps-23: (RNAi) WBPaper00034755
- ins-17: (RNAi) WBPaper00034755
- fars-1: (allele) WBPaper00002829
- F53A3.7 (DNL-type domain-containing protein): (RNAi) WBPaper00032174
- nsun-1 (26S rRNA (cytosine-C(5))-methyltransferase nsun-1): (RNAi) WBPaper00025054
- mrpl-35: (RNAi) WBPaper00025054
- egl-43: (RNAi) WBPaper00025054
- C37H5.5: (RNAi) WBPaper00025054
- mtch-1: (RNAi) WBPaper00025054
- Y37H9A.5: (RNAi) WBPaper00025054
- let-418: (RNAi) WBPaper00025054
- asd-2: (allele) WBPaper00002829
- rps-15A: (RNAi) WBPaper00034755
- rib-2: (allele) WB:WBVar00249740
- sams-1: (RNAi) WBPaper00026635
- rpb-2: (RNAi) WBPaper00044530
- rsr-2: (RNAi) WBPaper00005023
- rpl-30: (RNAi) WBPaper00034755
- let-394: (allele) WBPaper00002829
- nifk-1: (RNAi) WBPaper00025054
- let-530: (allele) WBPaper00002829
- tbx-2: (RNAi) WBPaper00025054
- dyf-7: (allele) WBPaper00055692
- pmt-2: (RNAi) WBPaper00025054; (RNAi) WBPaper00027622; (RNAi) WBPaper00055482
- rpc-1: (RNAi) WBPaper00025054; (RNAi) WBPaper00044530
- let-502: (RNAi) WBPaper00004448
- F26D10.24: (RNAi) WBPaper00034672; (RNAi) WBPaper00034755
- npp-16: (RNAi) WBPaper00025054
- exos-9: (RNAi) WBPaper00025054
- C32E12.4: (RNAi) WBPaper00025054
- riok-2: (RNAi) WBPaper00046459
- Y111B2A.12: (RNAi) WBPaper00025054
- glrx-5: (RNAi) WBPaper00025054
- acs-1: (RNAi) WBPaper00025054
- elo-5: (allele) WBPaper00024532
- prx-3: (RNAi) WBPaper00025054
- rps-24: (RNAi) WBPaper00034755
- ddx-27: (RNAi) WBPaper00025054
- B0250.19: (RNAi) WBPaper00025054
- rps-27A (Ubiquitin-like protein 1): (RNAi) WBPaper00034755
- nath-10: (RNAi) WBPaper00025054
- snpc-4: (RNAi) WBPaper00026635
- let-273: (allele) WBPaper00001019
- mrps-28: (RNAi) WBPaper00025054
- rpsa-1: (RNAi) WBPaper00034755
- ptr-10: (RNAi) WBPaper00028381
- vtip-1: (RNAi) WBPaper00025054
- nhr-23: (allele) WBPaper00002829
- rpl-11.2: (RNAi) WBPaper00034755
- rpb-5: (allele) WBPaper00002829
- let-390: (allele) WBPaper00002829
- mlt-8: (RNAi) WBPaper00025054
- hsp-6: (RNAi) WBPaper00034672
- prpf-4: (allele) WBPaper00002829
- C16A3.11: (RNAi) WBPaper00034755
- W07E6.5: (RNAi) WBPaper00025054
- F54E7.11: (RNAi) WBPaper00034755
- rps-2 (Small ribosomal subunit protein uS5): (RNAi) WBPaper00034755
- rsr-1: (RNAi) WBPaper00005023
- lin-9: (RNAi) WBPaper00025054
- ndab-1: (RNAi) WBPaper00025054
- rpl-5: (RNAi) WBPaper00034755
- rps-20: (RNAi) WBPaper00034755
- let-391: (allele) WBPaper00002829
- rps-11: (RNAi) WBPaper00034755
- ahcy-1: (RNAi) WBPaper00025054
- Y94H6A.5: (RNAi) WBPaper00025054
- B0412.6: (RNAi) WBPaper00034755
- wdr-12 (Ribosome biogenesis protein WDR12 homolog): (allele) WBPaper00002829
- rps-26: (RNAi) WBPaper00034755
- dnj-21: (allele) WBPaper00002829
- mrpl-41: (RNAi) WBPaper00025054
- ykt-6: (RNAi) WBPaper00025054
- frh-1: (RNAi) WBPaper00028282
- F10E7.6: (RNAi) WBPaper00025054
- sdc-2: (RNAi) WBPaper00025054
- ama-1: (allele) WBPaper00001019
- prx-14: (RNAi) WBPaper00025054
- ptr-2: (RNAi) WBPaper00028381
- wwp-1: (RNAi) WBPaper00004240
- rps-5: (RNAi) WBPaper00034755
- sacm-1L: (RNAi) WBPaper00025054
- rps-29: (RNAi) WBPaper00034755
- rps-18: (RNAi) WBPaper00034755
- rps-13 (Small ribosomal subunit protein uS15): (RNAi) WBPaper00034755
- rps-3: (RNAi) WBPaper00034755
- let-611: (allele) WBPaper00002829; (RNAi) WBPaper00025054
- H06I04.8: (RNAi) WBPaper00034755
- let-464: (allele) WBPaper00001474
- Y54E10A.10: (RNAi) WBPaper00025054
- nol-56: (RNAi) WBPaper00025054
- rps-7: (RNAi) WBPaper00034755
- inx-6: (RNAi) WBPaper00005996
- F54D5.5: (RNAi) WBPaper00025054
- odd-1 (Protein odd-skipped-related 1): (RNAi) WBPaper00006353
- ndus-8: (RNAi) WBPaper00025054
- exos-4.1: (RNAi) WBPaper00025054
- mrps-23: (RNAi) WBPaper00025054
- ntl-3: (RNAi) WBPaper00025054
- T07A9.14: (RNAi) WBPaper00034755
- eif-4A3: (RNAi) WBPaper00025054
- sptl-1 (Serine palmitoyltransferase 1): (RNAi) WBPaper00025054
- mrpl-10: (RNAi) WBPaper00025054
- gob-1: (RNAi) WBPaper00026837; (RNAi) WBPaper00045458
- Y45F10D.7: (RNAi) WBPaper00025054
- tin-9.2: (RNAi) WBPaper00025054
- let-282: (allele) WBPaper00001019
- R07E5.7 (vacuolar ATPase assembly integral membrane protein VMA21): (RNAi) WBPaper00025054
- rml-4: (RNAi) WBPaper00025054
- ZK1127.4: (RNAi) WBPaper00025054
- T10B5.3: (RNAi) WBPaper00025054
- let-392: (allele) WBPaper00002829
- kel-1: (RNAi) WBPaper00003638
- toe-1: (RNAi) WBPaper00025054
- F26E4.4: (RNAi) WBPaper00025054
- soap-1: (RNAi) WBPaper00025054
- nol-58: (RNAi) WBPaper00025054
- cacn-1: (allele) WB:WBVar00251825
- algn-11: (RNAi) WBPaper00025054
- uaf-1: (allele) WBPaper00035439
- atf-6: (RNAi) WBPaper00026830
- stn-1: (RNAi) WBPaper00025054
- rpl-18: (RNAi) WBPaper00034755
- lpd-6 (Brix domain-containing protein): (RNAi) WBPaper00025054
- utp-14: (RNAi) WBPaper00025054
- rps-8: (RNAi) WBPaper00034755
- let-388: (allele) WBPaper00002829

Further genes annotated to more specific terms (132):
let-83 mes-3 mig-6 prx-13 cki-1 let-79 ascc-1 Y71G12B.30 hsp-4 pdi-6 sec-5 xrn-2 pop-1 lin-54 let-90 pha-2 let-23 let-89 glp-1 pxl-1 lag-2 pes-1 emb-1 let-85 dyn-1
alh-8 nhr-67 pan-1 pek-1 cid-1 lpin-1 chaf-2 egg-6 T09B4.2 isw-1 C09G4.4 cul-4 eat-4 let-60 hsf-1 prx-6 skr-7 let-82 ceh-51 hmgr-1 dpy-28 egl-15 acn-1 pfas-1 let-765
sep-1 lin-37 ire-1 eif-1 mlt-11 unc-62 let-661 eri-1 let-92 egl-18 let-653 rpl-22 kgb-1 asna-1 skr-10 fzr-1 mrg-1 rfp-1 mdt-15 pha-1 sec-15 pmk-1 cel-1 chp-1 let-81
sma-8 hphd-1 C08F8.10 prx-12 emb-11 lin-35 kin-3 dpl-1 lag-1 fkh-2 skr-9 mep-1 eif-2beta mes-6 homt-1 act-5 ain-2 let-80 K11D9.5 prx-19 rpl-19 vha-6 cup-5 prx-5 sumv-2
pun-1 ubc-1 bli-4 skr-8 lat-1 let-87 let-52 vav-1 syx-5 vgln-1 lin-52 vha-5 cox-6A chn-1 gpb-1 let-552 elt-2 ubc-9 unc-37 sca-1 anr-42 mes-4 ddb-1 eps-8 let-767
capg-1 emb-4 let-88 mup-1 mdt-17 mes-2 21ur-15013

Phenotype: early larval arrest
Larvae arrest during early larval development. In C. elegans, this occurs during the L1 or L2 stages of larval development.
Identifier: WBPhenotype:0000055
Parent terms: is a larval arrest
Child terms with annotated genes: L1 arrest (130); L2 arrest (27)
